Organism: Homo sapiens
Source: MSigDB 2026.2.Hs, Human Phenotype Ontology

Members (7):
OPA1, OTX2, DIAPH1, TRAPPC12, RBSN, TBC1D32, ALDH1A3

Gene list: HP_HYPOPLASTIC_OPTIC_CHIASM
Hypoplastic optic chiasm. Developmental defect characterized by undergrowth of the optic chiasm. [PMID:23312594, PMID:23591992]
Exact source: HP:0034311
